Organism: Rattus norvegicus
Source: Gene Ontology annotations
Aspect: biological process
Evidence codes: IEA electronic annotation; ISO sequence orthology

Genes annotated directly (2):
- Snx12 (sorting nexin 12): involved in, IEA; ISO
- Snx3 (sorting nexin 3): involved in, ISO

GO term: negative regulation of early endosome to late endosome transport
Any process that stops, prevents or reduces the frequency, rate or extent of early endosome to late endosome transport.
Identifier: GO:2000642
Parent terms: is a negative regulation of intracellular transport; is a regulation of early endosome to late endosome transport
Regulates: negatively regulates early endosome to late endosome transport
